Organism: Homo sapiens
Source: Harmonizome dataset NURSA Protein-Protein Interactions
Set type: interacting protein
Association: protein-protein associations by co-occurrence of proteins in complexes recovered using IP-MS
Measurement: protein complex by immuno-precipitation followed by mass spectrometry

Genes (1):
- UBQLN1 (ubiquilin 1)

Gene list: TUBA8
tubulin, alpha 8. This gene encodes a member of the alpha tubulin protein family. Alpha tubulins are one of two core protein families (alpha and beta tubulins) that heterodimerize and assemble to form microtubules. Mutations in this gene are associated with polymicrogyria and optic nerve hypoplasia. Alternate splicing results in multiple transcript variants. [provided by RefSeq, Jul 2010] (NCBI Entrez Gene Database, 51807)
Link: http://www.ncbi.nlm.nih.gov/gene/51807
